# engulfment of apoptotic cell

Organism: Xenopus tropicalis
Source: Gene Ontology annotations
Aspect: biological process
Evidence codes: IBA biological aspect of ancestor

The removal of the apoptotic cell by phagocytosis, by a neighboring cell or by a phagocyte.

Genes annotated directly: involved in, IBA (6):
xkr8 xkr4 adgrb1 xkr7 megf10 xkr6

Identifier: GO:0043652
Synonyms: engulfment of apoptotic cell corpse; engulfment of cell corpse
Parent terms: is a phagocytosis, engulfment; part of apoptotic cell clearance
